# skeletal defects, genital hypoplasia, and impaired intellectual development

Organism: Homo sapiens
Source: GenCC gene-disease validity submissions

Genes (1):
- ZBTB16 (zinc finger and BTB domain containing 16): limited (autosomal recessive, Ambry Genetics); limited (unknown, Labcorp Genetics (formerly Invitae)) PMID:18611983; limited (autosomal recessive, G2P); moderate (autosomal recessive, PanelApp Australia) PMID:18611983

Identifier: MONDO:0012909
